Gene set: T Cell Liver Mouse
Species: Mus musculus
Database: Enrichr library CellMarker 2024
Set type: marker genes of a cell type
Resource: http://bio-bigdata.hrbmu.edu.cn/CellMarker/

Genes (11):
Cd3d Cd3e Cd8b1 Gzma Gzmb Il7r Lef1 Ncor2 Prkcq Tcf7 Thy1
